free ubiquitin chain polymerization
Rattus norvegicus, Gene Ontology annotations

The process of creating free ubiquitin chains, compounds composed of a large number of ubiquitin monomers. These chains are not conjugated to a protein.

Identifier: GO:0010994
Parent terms: is a protein polymerization; part of ubiquitin recycling
Aspect: biological process
Evidence codes: IEA electronic annotation; ISO sequence orthology; ISS sequence or structural similarity

Genes annotated directly (4):
- Rhot1 (ras homolog family member T1): involved in, ISO
- Rnf135 (ring finger protein 135): involved in, ISS; ISO
- Trim32 (tripartite motif-containing 32): involved in, ISO
- Ube2s (ubiquitin-conjugating enzyme E2S): involved in, ISS; IEA; ISO

Genes annotated directly: involved in, IEA; ISO (4):
Ube2c Trim6 Prkn Ube2k
